# flavin-dependent sulfhydryl oxidase activity

Organism: Nakaseomyces glabratus CBS 138
Source: Gene Ontology annotations
Aspect: molecular function
Evidence codes: IEA electronic annotation

Catalysis of the reaction: [protein]-dithiol + O2 = [protein]-disulfide + H2O2 using FAD as a cofactor, leading to formation of disulfide bridges in proteins.

Genes annotated directly (1):
- CAGL0G00946g: enables, IEA

Identifier: GO:0016971
Synonyms: flavin-linked sulfhydryl oxidase activity
Parent terms: is a protein-disulfide reductase activity; is a thiol oxidase activity
